# retinitis pigmentosa 35

Organism: Rattus norvegicus
Source: Alliance of Genome Resources disease annotations
Evidence codes: IEA electronic annotation

A retinitis pigmentosa that has material basis in mutation in the SEMA4A gene on chromosome 1q22.

Associated genes (1):
- Sema4a (semaphorin 4A): implicated via orthology, IEA based on SEMA4A (Hsa)

Identifier: DOID:0110357
Synonyms: RP35
Parent terms: is a autosomal dominant disease; is a autosomal recessive disease; is a retinitis pigmentosa
